CTD Gene-Chemical Interactions
Organism: Homo sapiens
Source: Harmonizome
Chemical-gene interactions curated from literature

## 4-aminobenzhydrazide
Genes: MPO

## 4-hydroxystilbene
Genes: AR, ESR1

## n-pentanol
Genes: CHRNA2, CHRNB4

## CR 3294
Genes: HIF1A

## 4-ethynylbiphenyl
Genes: CYP1B1

## Neurokinin A
A polypeptide that has formula C50H80N14O14S. (Chemical Entities of Biological Interest Ontology, CHEBI_80311)
Genes: TACR2

## 4-methylthioamphetamine
Genes: BAK1, BAX, BBC3, BCL2L11, BID

## RO 3306
Genes: BCL2L11, MYC, TP53

## piericidin A
Genes: MAPT

## 11-dehydro-thromboxane B2
A thromboxane obtained by formal oxidation of the hemiacetal hydroxy function of thromboxane B2. (Chemical Entities of Biological Interest Ontology, CHEBI_28667)
Genes: APOE, LDLR

## Etazolate
Genes: IL13, LTC4S

## IDN 5109
Genes: CASP3, CXCL8, VEGFA

## 3-azibutanol
Genes: L1CAM

## antimonite
A trivalent inorganic anion obtained by removal of all three protons from antimonous acid. (Chemical Entities of Biological Interest Ontology, CHEBI_30297)
Genes: EGFR

## KC 500
Genes: DIO1

## Phenprocoumon
Genes: CYP2C9, VKORC1

## rubratoxins
Genes: ADIPOQ, CEBPA

## parecoxib
Genes: CNR1

## bisindolylmaleimide II
Genes: PRKCD

## acenaphthene-1-ol
Genes: AKR1C1, AKR1C2, AKR1C3

## alsterpaullone
Genes: AR, CASP3, CDK2, GSK3B, LCK, TP53

## 4-hydroxymidazolam
Genes: CYP3A4, CYP3A5

## Ribitol
Genes: TALDO1

## Creosote
Genes: CAT, GSR

## cholestane-3,5,6-triol
Genes: CAT, CYCS

## canagliflozin
A C-glycosyl compound that is used (in its hemihydrate form) for treatment of type II diabetes via inhibition of sodium-glucose transport protein subtype 2. (Chemical Entities of Biological Interest Ontology, CHEBI_73274)
Genes: LHB, PTH, SLC5A2

## glargine
Genes: IGF1R

## cyclobenzaprine
5-Methylidene-5H-dibenzo[a,d]cycloheptene in which one of the hydrogens of the methylidene group is substituted by a 2-(dimethylamino)ethyl group. A centrally acting skeletal muscle relaxant, it is used as its hydrochloride salt in the symptomatic treatment of painful muscle spasm. (Chemical Entities of Biological Interest Ontology, CHEBI_3996)
Genes: SLC22A2

## Aminoquinolines
Genes: CYP1A1, CYP1A2, CYP2D6

## Cetylpyridinium
A pyridinium ion that has formula C21H38N. (Chemical Entities of Biological Interest Ontology, CHEBI_32914)
Genes: IL1B, RELA, TNF

